glioblastoma
Drosophila melanogaster, Alliance of Genome Resources disease annotations

A malignant astrocytoma characterized by the presence of small areas of necrotizing tissue that is surrounded by anaplastic cells as well as the presence of hyperplastic blood vessels, and that has material basis in abnormally proliferating cells derives from multiple cell types including astrocytes and oligondroctyes.

Identifier: DOID:3068
Synonyms: adult glioblastoma multiforme; GBM; glioblastoma multiforme; glioblastomas; grade IV adult astrocytic tumor; grade IV astrocytoma
Parent terms: is a malignant astrocytoma
Child terms with annotated genes: glioblastoma proneural subtype (1); brain glioblastoma multiforme (5)
Evidence codes: IEA electronic annotation

Associated genes (57):
- Spn27A (Serpin 27A): implicated via orthology, IEA based on Serping1 (Rno)
- XNP (XNP): marker via orthology, IEA based on ATRX (Hsa)
- p53 (p53): implicated via orthology, IEA based on Trp53 (Mmu)
- stv (starvin): implicated via orthology, IEA based on Bag3 (Rno)
- CtsB (Cathepsin B): marker via orthology, IEA based on CTSB (Hsa)
- mnd (minidiscs): marker via orthology, IEA based on SLC7A5 (Hsa)
- Cht9 (Chitinase 9): marker via orthology, IEA based on CHI3L1 (Hsa)
- JhI-21 (Juvenile hormone Inducible-21): marker via orthology, IEA based on SLC7A5 (Hsa)
- krz (kurtz): implicated via orthology, IEA based on ARRB2 (Hsa)
- cact (cactus): implicated via orthology, IEA based on NFKBIA (Hsa)
- Ras85D (Ras oncogene at 85D): marker via orthology, IEA based on HRAS (Hsa); IEA based on KRAS (Hsa) | implicated via orthology, IEA based on NRAS (Hsa)
- Idgf4 (Imaginal disc growth factor 4): marker via orthology, IEA based on CHI3L1 (Hsa)
- Pvr (PDGF- and VEGF-receptor related): implicated via orthology, IEA based on KDR (Hsa), PDGFRB (Hsa)
- bbg (big bang): marker via orthology, IEA based on Il16 (Rno)
- Ptp10D (Protein tyrosine phosphatase 10D): marker via orthology, IEA based on PTPRB (Hsa)
- Dsor1 (Downstream of raf1): marker via orthology, IEA based on MAP2K2 (Hsa)
- Pvf1 (PDGF- and VEGF-related factor 1): implicated via orthology, IEA based on PDGFB (Hsa)
- Lztr1 (Leucine zipper like transcription regulator 1): implicated via orthology, IEA based on LZTR1 (Hsa)
- E(z) (Enhancer of zeste): implicated via orthology, IEA based on EZH2 (Hsa)
- Shawl (Shaw-like): marker via orthology, IEA based on KCNC2 (Hsa)
- E2f1 (E2F transcription factor 1): marker via orthology, IEA based on E2F1 (Hsa)
- Pc (Polycomb): marker via orthology, IEA based on CBX8 (Hsa); IEA based on CBX6 (Hsa), CBX7 (Hsa)
- Nrg (Neuroglian): marker via orthology, IEA based on L1CAM (Hsa)
- Cht10 (Chitinase 10): marker via orthology, IEA based on CHI3L1 (Hsa)
- Idgf2 (Imaginal disc growth factor 2): marker via orthology, IEA based on CHI3L1 (Hsa)
- l(2)k09022 (lethal (2) k09022): marker via orthology, IEA based on HEATR1 (Hsa)
- Idh (Isocitrate dehydrogenase): implicated via orthology, IEA based on IDH1 (Hsa)
- Idgf6 (Imaginal disc growth factor 6): marker via orthology, IEA based on CHI3L1 (Hsa)
- Idgf5 (Imaginal disc growth factor 5): marker via orthology, IEA based on CHI3L1 (Hsa)
- Brd7-9 (Bromodomain containing 7/9): marker via orthology, IEA based on BRD7 (Hsa)
- fabp (fatty acid binding protein): marker via orthology, IEA based on FABP7 (Hsa)
- Rbf2 (Retinoblastoma-family protein 2): implicated via orthology, IEA based on RB1 (Hsa)
- Akt (Akt kinase): implicated via orthology, IEA based on AKT3 (Hsa)
- Cht7 (Chitinase 7): marker via orthology, IEA based on CHI3L1 (Hsa)
- Cdk4 (Cyclin-dependent kinase 4): marker via orthology, IEA based on CDK6 (Hsa) | implicated via orthology, IEA based on CDK4 (Hsa)
- Arp3 (Actin-related protein 3): marker via orthology, IEA based on ACTR3 (Hsa)
- XRCC1 (XRCC1): implicated via orthology, IEA based on XRCC1 (Hsa)
- Atg6 (Autophagy-related 6): marker via orthology, IEA based on BECN1 (Hsa)
- Caf1-105 (Chromatin assembly factor 1, p105 subunit): marker via orthology, IEA based on CHAF1B (Hsa)
- agt (O-6-alkylguanine-DNA alkyltransferase): implicated via orthology, IEA based on MGMT (Hsa)
- Stat92E (Signal-transducer and activator of transcription protein at 92E): marker via orthology, IEA based on STAT5A (Hsa)
- CG2082 (uncharacterized protein): marker via orthology, IEA based on NDRG4 (Hsa)
- MESK2 (Misexpression suppressor of KSR 2): marker via orthology, IEA based on NDRG4 (Hsa)
- Pi3K92E (Phosphatidylinositol 3-kinase 92E): implicated via orthology, IEA based on PIK3CB (Hsa) | marker via orthology, IEA based on PIK3CB (Hsa), PIK3CD (Hsa)
- lic (licorne): marker via orthology, IEA based on MAP2K3 (Hsa)
- orb (oo18 RNA-binding protein): implicated via orthology, IEA based on Cpeb1 (Rno)
- RpL5 (Ribosomal protein L5): implicated via orthology, IEA based on RPL5 (Hsa)
- PolE1 (DNA polymerase epsilon subunit 1): implicated via orthology, IEA based on POL2 (Sce)
- Idgf1 (Imaginal disc growth factor 1): marker via orthology, IEA based on CHI3L1 (Hsa)
- Ptp4E (Protein tyrosine phosphatase 4E): marker via orthology, IEA based on PTPRB (Hsa)
- Idgf3 (Imaginal disc growth factor 3): marker via orthology, IEA based on CHI3L1 (Hsa)
- Cirl (Calcium-independent receptor for alpha-latrotoxin): marker via orthology, IEA based on ADGRL4 (Hsa), Adgrl4 (Rno)
- asp (abnormal spindle): marker via orthology, IEA based on ASPM (Hsa)
- fh (frataxin): implicated via orthology, IEA based on FXN (Hsa)
- RpL35A (Ribosomal protein L35A): marker via orthology, IEA based on RPL35A (Hsa)
- Shaw (Shaker cognate w): marker via orthology, IEA based on KCNC2 (Hsa)
- not (non-stop): implicated via orthology, IEA based on UBP8 (Sce)

Further genes annotated to more specific terms (5):
eEF2, Fas2, Fili, ltl, Su(fu)
